Organism: Saccharomyces cerevisiae S288C
Source: Saccharomyces Genome Database phenotype annotations (part 3 of 9)

Genes whose perturbation gives this phenotype, continued:
- CHC1: null, systematic mutation set, moderate defect in vacuolar fragmentation PMID:23383298
- FIS1: null, systematic mutation set, small defect in vacuolar fragmentation PMID:23383298
- YLR252W: null, systematic mutation set, small defect in vacuolar fragmentation PMID:23383298
- PPQ1: null, systematic mutation set, small defect in vacuolar fragmentation PMID:23383298
- CQD2: null, systematic mutation set, small defect in vacuolar fragmentation PMID:23383298
- TMA46: null, systematic mutation set, small defect in vacuolar fragmentation PMID:23383298
- CAF20: null, systematic mutation set, small defect in vacuolar fragmentation PMID:23383298
- RRP8: null, systematic mutation set, small defect in vacuolar fragmentation PMID:23383298
- YCP4: null, systematic mutation set, small defect in vacuolar fragmentation PMID:23383298
- SMF1: null, systematic mutation set, small defect in vacuolar fragmentation PMID:23383298
- SYC1: null, systematic mutation set, small defect in vacuolar fragmentation PMID:23383298
- SLY41: null, systematic mutation set, small defect in vacuolar fragmentation PMID:23383298
- STP4: null, systematic mutation set, small defect in vacuolar fragmentation PMID:23383298
- COG7: null, systematic mutation set, small defect in vacuolar fragmentation PMID:23383298
- YJL107C: null, systematic mutation set, moderate defect in vacuolar fragmentation PMID:23383298
- RPS16A: null, systematic mutation set, small defect in vacuolar fragmentation PMID:23383298
- ADH4: null, systematic mutation set, small defect in vacuolar fragmentation PMID:23383298
- SKI2: null, systematic mutation set, small defect in vacuolar fragmentation PMID:23383298
- FLO10: null, systematic mutation set, small defect in vacuolar fragmentation PMID:23383298
- SGN1: null, systematic mutation set, small defect in vacuolar fragmentation PMID:23383298
- RPL1B: null, systematic mutation set, small defect in vacuolar fragmentation PMID:23383298
- DCG1: null, systematic mutation set, small defect in vacuolar fragmentation PMID:23383298
- FRE2: null, systematic mutation set, small defect in vacuolar fragmentation PMID:23383298
- PRM1: null, systematic mutation set, small defect in vacuolar fragmentation PMID:23383298
- YSA1: null, systematic mutation set, small defect in vacuolar fragmentation PMID:23383298
- COM2: null, systematic mutation set, small defect in vacuolar fragmentation PMID:23383298
- NDE1: null, systematic mutation set, small defect in vacuolar fragmentation PMID:23383298
- OAR1: null, systematic mutation set, small defect in vacuolar fragmentation PMID:23383298
- MPC1: null, systematic mutation set, small defect in vacuolar fragmentation PMID:23383298
- YLR460C: null, systematic mutation set, small defect in vacuolar fragmentation PMID:23383298
- RBP95: null, systematic mutation set, small defect in vacuolar fragmentation PMID:23383298
- YMR1: null, systematic mutation set, small defect in vacuolar fragmentation PMID:23383298
- SIP18: null, systematic mutation set, small defect in vacuolar fragmentation PMID:23383298
- RPS18A: null, systematic mutation set, small defect in vacuolar fragmentation PMID:23383298
- PAP2: null, systematic mutation set, small defect in vacuolar fragmentation PMID:23383298
- CIT2: null, systematic mutation set, small defect in vacuolar fragmentation PMID:23383298
- YPL185W: null, systematic mutation set, small defect in vacuolar fragmentation PMID:23383298
- YBR292C: null, systematic mutation set, small defect in vacuolar fragmentation PMID:23383298
- CKA2 (casein kinase 2 catalytic subunit CKA2): null, systematic mutation set, small defect in vacuolar fragmentation PMID:23383298
- RPL41A: null, systematic mutation set, small defect in vacuolar fragmentation PMID:23383298
- DAK1 (dihydroxyacetone kinase): null, systematic mutation set, small defect in vacuolar fragmentation PMID:23383298
- GET4 (protein GET4): null, systematic mutation set, small defect in vacuolar fragmentation PMID:23383298
- LIP5: null, systematic mutation set, small defect in vacuolar fragmentation PMID:23383298
- VHS2: null, systematic mutation set, small defect in vacuolar fragmentation PMID:23383298
- YLL054C: null, systematic mutation set, small defect in vacuolar fragmentation PMID:23383298
- GTT2: null, systematic mutation set, small defect in vacuolar fragmentation PMID:23383298
- ERP5: null, systematic mutation set, small defect in vacuolar fragmentation PMID:23383298
- MRX7: null, systematic mutation set, small defect in vacuolar fragmentation PMID:23383298
- YER091C-A: null, systematic mutation set, small defect in vacuolar fragmentation PMID:23383298
- RSM27: null, systematic mutation set, small defect in vacuolar fragmentation PMID:23383298
- RSM23: null, systematic mutation set, moderate defect in vacuolar fragmentation PMID:23383298
- MRX4: null, systematic mutation set, small defect in vacuolar fragmentation PMID:23383298
- GIS2: null, systematic mutation set, moderate defect in vacuolar fragmentation PMID:23383298
- SOL3: null, systematic mutation set, strong defect in vacuolar fragmentation PMID:23383298
- VPS74: null, systematic mutation set, small defect in vacuolar fragmentation PMID:23383298
- SNF4: null, systematic mutation set, strong defect in vacuolar fragmentation PMID:23383298
- PBP4: null, systematic mutation set, moderate defect in vacuolar fragmentation PMID:23383298
- DDL1: null, systematic mutation set, small defect in vacuolar fragmentation PMID:23383298
- ALK2: null, systematic mutation set, small defect in vacuolar fragmentation PMID:23383298
- NTG2 (bifunctional N-glycosylase/AP lyase NTG2): null, systematic mutation set, small defect in vacuolar fragmentation PMID:23383298
- CIN1: null, systematic mutation set, small defect in vacuolar fragmentation PMID:23383298
- HTZ1: null, systematic mutation set, small defect in vacuolar fragmentation PMID:23383298
- TRP2: null, systematic mutation set, small defect in vacuolar fragmentation PMID:23383298
- YJR142W: null, systematic mutation set, small defect in vacuolar fragmentation PMID:23383298
- YMR153C-A: null, systematic mutation set, small defect in vacuolar fragmentation PMID:23383298
- TRK2: null, systematic mutation set, small defect in vacuolar fragmentation PMID:23383298
- MRX12: null, systematic mutation set, small defect in vacuolar fragmentation PMID:23383298
- SGS1: null, systematic mutation set, small defect in vacuolar fragmentation PMID:23383298
- SSF1: null, systematic mutation set, small defect in vacuolar fragmentation PMID:23383298
- PRY1: null, systematic mutation set, small defect in vacuolar fragmentation PMID:23383298
- RVS167: null, systematic mutation set, small defect in vacuolar fragmentation PMID:23383298
- YGR210C: null, systematic mutation set, small defect in vacuolar fragmentation PMID:23383298
- YJR128W: null, systematic mutation set, small defect in vacuolar fragmentation PMID:23383298
- YEL045C: null, systematic mutation set, small defect in vacuolar fragmentation PMID:23383298
- OSW2 (Osw2p): null, systematic mutation set, small defect in vacuolar fragmentation PMID:23383298
- CCC2: null, systematic mutation set, small defect in vacuolar fragmentation PMID:23383298
- LYP1: null, systematic mutation set, small defect in vacuolar fragmentation PMID:23383298
- SAC3: null, systematic mutation set, small defect in vacuolar fragmentation PMID:23383298
- YOR302W: null, systematic mutation set, very strong defect in vacuolar fragmentation PMID:23383298
- HUR1: null, systematic mutation set, small defect in vacuolar fragmentation PMID:23383298
- TOM5: null, systematic mutation set, moderate defect in vacuolar fragmentation PMID:23383298
- RPL34A: null, systematic mutation set, moderate defect in vacuolar fragmentation PMID:23383298
- CAR2: null, systematic mutation set, small defect in vacuolar fragmentation PMID:23383298
- MRPL9: null, systematic mutation set, small defect in vacuolar fragmentation PMID:23383298
- YNL235C: null, systematic mutation set, small defect in vacuolar fragmentation PMID:23383298
- ARO7: null, systematic mutation set, small defect in vacuolar fragmentation PMID:23383298
- YAL056C-A: null, systematic mutation set, small defect in vacuolar fragmentation PMID:23383298
- STE20 (mitogen-activated protein kinase kinase kinase kinase STE20): null, systematic mutation set, small defect in vacuolar fragmentation PMID:23383298
- GAC1 (protein phosphatase regulator GAC1): null, systematic mutation set, small defect in vacuolar fragmentation PMID:23383298
- NRS1: null, systematic mutation set, small defect in vacuolar fragmentation PMID:23383298
- YGL072C: null, systematic mutation set, moderate defect in vacuolar fragmentation PMID:23383298
- THO2: null, systematic mutation set, moderate defect in vacuolar fragmentation PMID:23383298
- BIK1: null, systematic mutation set, small defect in vacuolar fragmentation PMID:23383298
- DAL4 (allantoin permease): null, systematic mutation set, small defect in vacuolar fragmentation PMID:23383298
- NAP1: null, systematic mutation set, small defect in vacuolar fragmentation PMID:23383298
- AAN1: null, systematic mutation set, small defect in vacuolar fragmentation PMID:23383298
- GAT1: null, systematic mutation set, small defect in vacuolar fragmentation PMID:23383298
- YNL226W: null, systematic mutation set, moderate defect in vacuolar fragmentation PMID:23383298
- TCB1: null, systematic mutation set, small defect in vacuolar fragmentation PMID:23383298
- ASI1: null, systematic mutation set, small defect in vacuolar fragmentation PMID:23383298
- YOR366W: null, systematic mutation set, small defect in vacuolar fragmentation PMID:23383298
- SFP1: null, systematic mutation set, small defect in vacuolar fragmentation PMID:23383298
- ATG23: null, systematic mutation set, small defect in vacuolar fragmentation PMID:23383298
- DGA1: null, systematic mutation set, small defect in vacuolar fragmentation PMID:23383298
- SSN2: null, systematic mutation set, small defect in vacuolar fragmentation PMID:23383298
- MRPL38: null, systematic mutation set, small defect in vacuolar fragmentation PMID:23383298
- MRPL11: null, systematic mutation set, small defect in vacuolar fragmentation PMID:23383298
- CHL1: null, systematic mutation set, strong defect in vacuolar fragmentation PMID:23383298
- CAF130: null, systematic mutation set, small defect in vacuolar fragmentation PMID:23383298
- RFM1: null, systematic mutation set, small defect in vacuolar fragmentation PMID:23383298
- DPH6: null, systematic mutation set, small defect in vacuolar fragmentation PMID:23383298
- AXL1: null, systematic mutation set, small defect in vacuolar fragmentation PMID:23383298
- RTR2: null, systematic mutation set, small defect in vacuolar fragmentation PMID:23383298
- SER33: null, systematic mutation set, small defect in vacuolar fragmentation PMID:23383298
- CRH1: null, systematic mutation set, small defect in vacuolar fragmentation PMID:23383298
- AQY2: null, systematic mutation set, small defect in vacuolar fragmentation PMID:23383298
- ESC8: null, systematic mutation set, small defect in vacuolar fragmentation PMID:23383298
- MCO32: null, systematic mutation set, small defect in vacuolar fragmentation PMID:23383298
- YLR036C: null, systematic mutation set, small defect in vacuolar fragmentation PMID:23383298
- SKS1: null, systematic mutation set, small defect in vacuolar fragmentation PMID:23383298
- INP51: null, systematic mutation set, small defect in vacuolar fragmentation PMID:23383298
- RPS17A: null, systematic mutation set, small defect in vacuolar fragmentation PMID:23383298
- CBS1: null, systematic mutation set, small defect in vacuolar fragmentation PMID:23383298
- YLR366W: null, systematic mutation set, small defect in vacuolar fragmentation PMID:23383298
- YCR025C: null, systematic mutation set, small defect in vacuolar fragmentation PMID:23383298
- TAL1: null, systematic mutation set, small defect in vacuolar fragmentation PMID:23383298
- ENT2: null, systematic mutation set, small defect in vacuolar fragmentation PMID:23383298
- SIC1: null, systematic mutation set, small defect in vacuolar fragmentation PMID:23383298
- PDR17: null, systematic mutation set, small defect in vacuolar fragmentation PMID:23383298
- PIG1: null, systematic mutation set, small defect in vacuolar fragmentation PMID:23383298
- TEX1: null, systematic mutation set, small defect in vacuolar fragmentation PMID:23383298
- EOS1 (Eos1p): null, systematic mutation set, small defect in vacuolar fragmentation PMID:23383298
- YNL057W: null, systematic mutation set, small defect in vacuolar fragmentation PMID:23383298
- YHR138C: null, systematic mutation set, small defect in vacuolar fragmentation PMID:23383298
- MRX16 (Mrx16p): null, systematic mutation set, small defect in vacuolar fragmentation PMID:23383298
- EAF7: null, systematic mutation set, small defect in vacuolar fragmentation PMID:23383298
- MRPL7: null, systematic mutation set, small defect in vacuolar fragmentation PMID:23383298
- BRE4: null, systematic mutation set, small defect in vacuolar fragmentation PMID:23383298
- ROT2: null, systematic mutation set, small defect in vacuolar fragmentation PMID:23383298
- PCL2: null, systematic mutation set, small defect in vacuolar fragmentation PMID:23383298
- SCW10: null, systematic mutation set, small defect in vacuolar fragmentation PMID:23383298
- MRP2: null, systematic mutation set, small defect in vacuolar fragmentation PMID:23383298
- ARG56: null, systematic mutation set, small defect in vacuolar fragmentation PMID:23383298
- MSC7: null, systematic mutation set, small defect in vacuolar fragmentation PMID:23383298
- RPS6A: null, systematic mutation set, small defect in vacuolar fragmentation PMID:23383298
- VPS55: null, systematic mutation set, very strong defect in vacuolar fragmentation PMID:23383298
- COY1: null, systematic mutation set, small defect in vacuolar fragmentation PMID:23383298
- YPR197C: null, systematic mutation set, small defect in vacuolar fragmentation PMID:23383298
- POF1: null, systematic mutation set, moderate defect in vacuolar fragmentation PMID:23383298
- YDR209C: null, systematic mutation set, small defect in vacuolar fragmentation PMID:23383298
- ARV1: null, systematic mutation set, small defect in vacuolar fragmentation PMID:23383298
- YDR476C: null, systematic mutation set, small defect in vacuolar fragmentation PMID:23383298
- CCW14: null, systematic mutation set, small defect in vacuolar fragmentation PMID:23383298
- YMR158C-A: null, systematic mutation set, small defect in vacuolar fragmentation PMID:23383298
- YGL159W: null, systematic mutation set, small defect in vacuolar fragmentation PMID:23383298
- RHO2: null, systematic mutation set, small defect in vacuolar fragmentation PMID:23383298
- YNL320W: null, systematic mutation set, moderate defect in vacuolar fragmentation PMID:23383298
- MRPL20: null, systematic mutation set, small defect in vacuolar fragmentation PMID:23383298
- YGR127W (uncharacterized protein): null, systematic mutation set, small defect in vacuolar fragmentation PMID:23383298
- HTC1: null, systematic mutation set, small defect in vacuolar fragmentation PMID:23383298
- SLX5: null, systematic mutation set, small defect in vacuolar fragmentation PMID:23383298
- YML018C: null, systematic mutation set, small defect in vacuolar fragmentation PMID:23383298
- PFA4: null, systematic mutation set, small defect in vacuolar fragmentation PMID:23383298
- SIN4: null, systematic mutation set, small defect in vacuolar fragmentation PMID:23383298
- FAA1: null, systematic mutation set, small defect in vacuolar fragmentation PMID:23383298
- ELO1: null, systematic mutation set, small defect in vacuolar fragmentation PMID:23383298
- SLK19: null, systematic mutation set, small defect in vacuolar fragmentation PMID:23383298
- YNR065C: null, systematic mutation set, small defect in vacuolar fragmentation PMID:23383298
- EST2 (telomerase reverse transcriptase): null, systematic mutation set, small defect in vacuolar fragmentation PMID:23383298
- THI20: null, systematic mutation set, small defect in vacuolar fragmentation PMID:23383298
- MDM12: null, systematic mutation set, small defect in vacuolar fragmentation PMID:23383298
- YCH1: null, systematic mutation set, small defect in vacuolar fragmentation PMID:23383298
- YOR318C: null, systematic mutation set, small defect in vacuolar fragmentation PMID:23383298
- MSH3: null, systematic mutation set, small defect in vacuolar fragmentation PMID:23383298
- YLR434C: null, systematic mutation set, small defect in vacuolar fragmentation PMID:23383298
- MRN1: null, systematic mutation set, small defect in vacuolar fragmentation PMID:23383298
- MRPL6: null, systematic mutation set, small defect in vacuolar fragmentation PMID:23383298
- YGR039W: null, systematic mutation set, small defect in vacuolar fragmentation PMID:23383298
- EFT2: null, systematic mutation set, small defect in vacuolar fragmentation PMID:23383298
- EIS1: null, systematic mutation set, small defect in vacuolar fragmentation PMID:23383298
- MDM32: null, systematic mutation set, small defect in vacuolar fragmentation PMID:23383298
- SNF7: null, systematic mutation set, very strong defect in vacuolar fragmentation PMID:23383298
- SRO7: null, systematic mutation set, small defect in vacuolar fragmentation PMID:23383298
- CHK1: null, systematic mutation set, small defect in vacuolar fragmentation PMID:23383298
- FYV7: null, systematic mutation set, small defect in vacuolar fragmentation PMID:23383298
- EDE1: null, systematic mutation set, small defect in vacuolar fragmentation PMID:23383298
- EAP1: null, systematic mutation set, small defect in vacuolar fragmentation PMID:23383298
- REC107 (Rec107p): null, systematic mutation set, small defect in vacuolar fragmentation PMID:23383298
- VRP1 (Vrp1p): null, systematic mutation set, small defect in vacuolar fragmentation PMID:23383298
- SWR1: null, systematic mutation set, small defect in vacuolar fragmentation PMID:23383298
- RQT4: null, systematic mutation set, small defect in vacuolar fragmentation PMID:23383298
- RSM18: null, systematic mutation set, moderate defect in vacuolar fragmentation PMID:23383298
- CIT1: null, systematic mutation set, small defect in vacuolar fragmentation PMID:23383298
- YDL144C (uncharacterized protein): null, systematic mutation set, small defect in vacuolar fragmentation PMID:23383298
- RPS14A: null, systematic mutation set, small defect in vacuolar fragmentation PMID:23383298
- VPS17: null, systematic mutation set, small defect in vacuolar fragmentation PMID:23383298
- OSM1: null, systematic mutation set, very strong defect in vacuolar fragmentation PMID:23383298
- PET20: null, systematic mutation set, small defect in vacuolar fragmentation PMID:23383298
- ICS2: null, systematic mutation set, small defect in vacuolar fragmentation PMID:23383298
- YFL063W: null, systematic mutation set, small defect in vacuolar fragmentation PMID:23383298
- SPO73: null, systematic mutation set, small defect in vacuolar fragmentation PMID:23383298
- ARO80: null, systematic mutation set, small defect in vacuolar fragmentation PMID:23383298
- YNL228W: null, systematic mutation set, strong defect in vacuolar fragmentation PMID:23383298
- DER1: null, systematic mutation set, small defect in vacuolar fragmentation PMID:23383298
- ECM25: null, systematic mutation set, small defect in vacuolar fragmentation PMID:23383298
- YAL037W: null, systematic mutation set, small defect in vacuolar fragmentation PMID:23383298
- DOA1: null, systematic mutation set, small defect in vacuolar fragmentation PMID:23383298
- YML116W-A: null, systematic mutation set, small defect in vacuolar fragmentation PMID:23383298
- YER034W: null, systematic mutation set, small defect in vacuolar fragmentation PMID:23383298
- IRC9: null, systematic mutation set, small defect in vacuolar fragmentation PMID:23383298
- SOK1: null, systematic mutation set, small defect in vacuolar fragmentation PMID:23383298
- BZZ1: null, systematic mutation set, small defect in vacuolar fragmentation PMID:23383298
- ATP14: null, systematic mutation set, small defect in vacuolar fragmentation PMID:23383298
- ERG24 (delta(14)-sterol reductase): null, systematic mutation set, small defect in vacuolar fragmentation PMID:23383298
- ARG4: null, systematic mutation set, moderate defect in vacuolar fragmentation PMID:23383298
- YLR177W: null, systematic mutation set, small defect in vacuolar fragmentation PMID:23383298
- AST2: null, systematic mutation set, small defect in vacuolar fragmentation PMID:23383298
- URA2: null, systematic mutation set, small defect in vacuolar fragmentation PMID:23383298
- NUP84 (Nup84p): null, systematic mutation set, small defect in vacuolar fragmentation PMID:23383298
- ALY1: null, systematic mutation set, small defect in vacuolar fragmentation PMID:23383298
- RRT8: null, systematic mutation set, small defect in vacuolar fragmentation PMID:23383298
- VAN1: null, systematic mutation set, small defect in vacuolar fragmentation PMID:23383298
- IBA57: null, systematic mutation set, small defect in vacuolar fragmentation PMID:23383298
- LST7: null, systematic mutation set, small defect in vacuolar fragmentation PMID:23383298
- MIY2 (ubiquitinyl hydrolase 1): null, systematic mutation set, small defect in vacuolar fragmentation PMID:23383298
- ISR1: null, systematic mutation set, small defect in vacuolar fragmentation PMID:23383298
- MEU1 (S-methyl-5-thioadenosine phosphorylase): null, systematic mutation set, moderate defect in vacuolar fragmentation PMID:23383298
- PEX14 (Pex14p): null, systematic mutation set, small defect in vacuolar fragmentation PMID:23383298
- ALE1: null, systematic mutation set, small defect in vacuolar fragmentation PMID:23383298
- JNM1: null, systematic mutation set, small defect in vacuolar fragmentation PMID:23383298
- YOR024W: null, systematic mutation set, strong defect in vacuolar fragmentation PMID:23383298
- LPX1: null, systematic mutation set, moderate defect in vacuolar fragmentation PMID:23383298
- YDR426C: null, systematic mutation set, small defect in vacuolar fragmentation PMID:23383298
- KSS1: null, systematic mutation set, small defect in vacuolar fragmentation PMID:23383298
- IOC3: null, systematic mutation set, small defect in vacuolar fragmentation PMID:23383298
- YAP5: null, systematic mutation set, small defect in vacuolar fragmentation PMID:23383298
- HNT3: null, systematic mutation set, small defect in vacuolar fragmentation PMID:23383298
- SPR6: null, systematic mutation set, small defect in vacuolar fragmentation PMID:23383298
- GIP3: null, systematic mutation set, small defect in vacuolar fragmentation PMID:23383298
- LSM6: null, systematic mutation set, small defect in vacuolar fragmentation PMID:23383298
- INA17: null, systematic mutation set, small defect in vacuolar fragmentation PMID:23383298
- YDL057W: null, systematic mutation set, small defect in vacuolar fragmentation PMID:23383298
- ESL2: null, systematic mutation set, small defect in vacuolar fragmentation PMID:23383298
- RIE1 (Rie1p): null, systematic mutation set, small defect in vacuolar fragmentation PMID:23383298
- GIT1: null, systematic mutation set, small defect in vacuolar fragmentation PMID:23383298
- NHX1: null, systematic mutation set, small defect in vacuolar fragmentation PMID:23383298
- MNN1 (alpha-1,3-mannosyltransferase MNN1): null, systematic mutation set, small defect in vacuolar fragmentation PMID:23383298
- RLM1: null, systematic mutation set, small defect in vacuolar fragmentation PMID:23383298
- SAP4: null, systematic mutation set, small defect in vacuolar fragmentation PMID:23383298
- GID10: null, systematic mutation set, small defect in vacuolar fragmentation PMID:23383298
- ASG7: null, systematic mutation set, small defect in vacuolar fragmentation PMID:23383298
- HNM1: null, systematic mutation set, small defect in vacuolar fragmentation PMID:23383298
- UBC5: null, systematic mutation set, small defect in vacuolar fragmentation PMID:23383298
- YMR194C-A: null, systematic mutation set, small defect in vacuolar fragmentation PMID:23383298
- YIL028W: null, systematic mutation set, small defect in vacuolar fragmentation PMID:23383298
- CBP1: null, systematic mutation set, small defect in vacuolar fragmentation PMID:23383298
- ITR2: null, systematic mutation set, moderate defect in vacuolar fragmentation PMID:23383298
- KAR5: null, systematic mutation set, small defect in vacuolar fragmentation PMID:23383298
- BEM2: null, systematic mutation set, small defect in vacuolar fragmentation PMID:23383298
- TMH18: null, systematic mutation set, small defect in vacuolar fragmentation PMID:23383298
- WSC4: null, systematic mutation set, small defect in vacuolar fragmentation PMID:23383298
- YDR442W: null, systematic mutation set, moderate defect in vacuolar fragmentation PMID:23383298
- PAL1: null, systematic mutation set, small defect in vacuolar fragmentation PMID:23383298
- TOS3: null, systematic mutation set, small defect in vacuolar fragmentation PMID:23383298
- PHO8: null, systematic mutation set, small defect in vacuolar fragmentation PMID:23383298
- MIT1: null, systematic mutation set, small defect in vacuolar fragmentation PMID:23383298
- IWR1: null, systematic mutation set, small defect in vacuolar fragmentation PMID:23383298
- PMC1: null, systematic mutation set, small defect in vacuolar fragmentation PMID:23383298
- EMI1 (Emi1p): null, systematic mutation set, small defect in vacuolar fragmentation PMID:23383298
- VNX1: null, systematic mutation set, small defect in vacuolar fragmentation PMID:23383298
- PEX11: null, systematic mutation set, small defect in vacuolar fragmentation PMID:23383298
- ASI3: null, systematic mutation set, moderate defect in vacuolar fragmentation PMID:23383298
- NSG2: null, systematic mutation set, small defect in vacuolar fragmentation PMID:23383298
- BUR2: null, systematic mutation set, very strong defect in vacuolar fragmentation PMID:23383298
- YMR141C: null, systematic mutation set, small defect in vacuolar fragmentation PMID:23383298
- UBP2 (ubiquitin-specific protease UBP2): null, systematic mutation set, small defect in vacuolar fragmentation PMID:23383298
- YNL266W: null, systematic mutation set, small defect in vacuolar fragmentation PMID:23383298
- ICS3 (Ics3p): null, systematic mutation set, small defect in vacuolar fragmentation PMID:23383298
- RRG9: null, systematic mutation set, small defect in vacuolar fragmentation PMID:23383298
- IDP3: null, systematic mutation set, small defect in vacuolar fragmentation PMID:23383298
- PPR1: null, systematic mutation set, small defect in vacuolar fragmentation PMID:23383298
- LOG1: null, systematic mutation set, small defect in vacuolar fragmentation PMID:23383298
- RBH2: null, systematic mutation set, small defect in vacuolar fragmentation PMID:23383298
- RPL27B: null, systematic mutation set, small defect in vacuolar fragmentation PMID:23383298
- PEX9: null, systematic mutation set, small defect in vacuolar fragmentation PMID:23383298
- ARF2: null, systematic mutation set, small defect in vacuolar fragmentation PMID:23383298
- SPT7: null, systematic mutation set, very strong defect in vacuolar fragmentation PMID:23383298
- APT2: null, systematic mutation set, small defect in vacuolar fragmentation PMID:23383298
- TRM732: null, systematic mutation set, small defect in vacuolar fragmentation PMID:23383298
- CTA1: null, systematic mutation set, small defect in vacuolar fragmentation PMID:23383298
- HSL7: null, systematic mutation set, small defect in vacuolar fragmentation PMID:23383298

Phenotype: vacuolar morphology: abnormal (sodium chloride)
Parent terms: is a vacuolar morphology: abnormal
